INTELLECTUAL DEVELOPMENTAL DISORDER WITH HYPOTONIA AND BEHAVIORAL ABNORMALITIES
Rattus norvegicus, Rat Genome Database disease ontology annotations

A disease characterized by onset of hypotonia and variably impaired global developmental delay in infancy.

Identifier: DOID:9001861
Synonyms: CDK8-related condition; IDDHBA
Parent terms: is a intellectual disability; is a Muscle Hypotonia
Evidence codes: ISO sequence orthology

Genes annotated directly (1):
- Cdk8 (cyclin-dependent kinase 8): ISO from OMIM; ISO from ClinVar PMID:25741868
